TMEM183A (Homo sapiens): relations recorded in curated interaction databases

TMEM183A interacts with AASDHPPT (BioGRID) [PMID 33961781]; ACTN3 (BioGRID) [PMID 33961781]; APP (BioGRID) [PMID 21832049]; C19orf38 (BioGRID) [PMID 33961781]; CUL1 (BioGRID) [PMID 33961781]; DDX19B (BioGRID) [PMID 33961781]; DNM1L (BioGRID) [PMID 33961781]; GPN1 (BioGRID) [PMID 33961781]; GPR182 (BioGRID) [PMID 33961781]; GYPA (BioGRID) [PMID 33961781]; HCST (BioGRID) [PMID 33961781]; IFIT3 (IntAct/BioGRID) [PMID 25416956, 30833792, 32296183]; IFNLR1 (BioGRID) [PMID 33961781]; KLRD1 (BioGRID) [PMID 33961781]; LDLRAD1 (BioGRID) [PMID 33961781]; LETM1 (BioGRID) [PMID 33961781]; LRRC25 (BioGRID) [PMID 33961781]; LRRC55 (BioGRID) [PMID 33961781]; MYH7B (BioGRID) [PMID 33961781]; NAE1 (BioGRID) [PMID 33961781]; PIPSL (BioGRID) [PMID 33961781]; PNPT1 (BioGRID) [PMID 33961781]; PPP1R15A (IntAct) [PMID 29109149]; PTGES3 (BioGRID) [PMID 33961781]; PTPN1 (BioGRID) [PMID 33961781].
TMEM183A interacts with RNF149 (BioGRID) [PMID 33961781]; SNX3 (BioGRID) [PMID 33961781]; SYP (IntAct/BioGRID) [PMID 28514442, 33961781].